# f-actin capping protein complex

Organism: Homo sapiens
Source: Harmonizome dataset COMPARTMENTS Text-mining Protein Localization Evidence Scores
Set type: cellular component
Association: protein-cellular component associations from automated text-mining of biomedical literature
Measurement: association by text-mining

A heterodimer consisting of alpha and beta subunits that binds to and caps the barbed ends of actin filaments, thereby regulating the polymerization of actin monomers but not severing actin filaments. (Gene Ontology, GO_0008290)

Genes (9):
DNAI2, GSN, TMOD4, HSPA9, HSPA4, HSPA8, PKLR, PKM, HSPD1
